Organism: Saccharomyces cerevisiae S288C
Source: Alliance of Genome Resources disease annotations
Further genes annotated only to more specific terms: 420
Evidence codes: IEA electronic annotation; ISS sequence or structural similarity

Associated genes (10):
- AIM14 (putative metalloreductase): marker via orthology, IEA based on Nox4 (Rno)
- FRE8 (putative ferric-chelate reductase): marker via orthology, IEA based on Nox4 (Rno)
- ECM14 (putative metallocarboxypeptidase): marker via orthology, IEA based on CPB2 (Hsa)
- BUD5 (Ras family guanine nucleotide exchange factor BUD5): marker via orthology, IEA based on Rapgef3 (Rno)
- FRE5 (putative ferric-chelate reductase): marker via orthology, IEA based on Nox4 (Rno)
- GLO1 (lactoylglutathione lyase GLO1): implicated via orthology, IEA based on GLO1 (Hsa)
- IQG1 (Iqg1p): marker via orthology, IEA based on Iqgap1 (Rno)
- BNI4 (Bni4p): implicated via orthology, IEA based on PHACTR1 (Hsa)
- CDC14 (phosphoprotein phosphatase CDC14): implicated, ISS based on CDC14A (Hsa) PMID:25463242
- CPA2 (carbamoyl-phosphate synthase (glutamine-hydrolyzing) CPA2): implicated via orthology, IEA based on CPS1 (Hsa)

Disease: vascular disease
A cardiovascular system disease that primarily affects the blood vessels which includes the arteries, veins and capillaries that carry blood to and from the heart.
Identifier: DOID:178
Synonyms: vascular diseases; vascular disorder; vascular tissue disease
Parent terms: is a cardiovascular system disease
Child terms with annotated genes: artery disease (296); thrombosis (4); hereditary arterial and articular multiple calcification syndrome (4); anterior ischemic optic neuropathy (3); varicocele (4); capillary disease (5); retinal vascular disease (40); hepatic vascular disease (13); ischemia (254); peripheral vascular disease (54); vascular hemostatic disease (40); cerebrovascular disease (191); vasculitis (18); vein disease (11); Embolism and Thrombosis (6); Aneurysm (25); Reperfusion Injury (56); Angiomatosis (2); Veno-Occlusive Disease (3); Vascular Tissue Neoplasms (24); Myocardial Ischemia (119); vascular skin disease (21)
